Panel: Adrenal insufficiency
Organism: Homo sapiens
Source: PanelApp Australia gene panels (green: diagnostic grade; amber: borderline; red: low evidence)
This panel contains genes associated with adrenal insufficiency. It includes genes from the Genomics England PanelApp 'congenital adrenal hypoplasia' panel V4.5.
Parent terms: is a Endocrine disorders

Genes on the panel (58):
- AAAS (aladin WD repeat nucleoporin): green, (biallelic; Achalasia-addisonianism-alacrimia syndrome, 231550 (3)) PMID:29255950
- ABCD1 (ATP binding cassette subfamily D member 1): green, (x-linked; Adrenoleukodystrophy MIM#300100)
- AIRE (autoimmune regulator): green, (both monoallelic and biallelic; Autoimmune polyendocrinopathy syndrome , type I, with or without reversible metaphyseal dysplasia, MIM#240300)
- ARNT2 (aryl hydrocarbon receptor nuclear translocator 2): amber, (biallelic; Webb-Dattani syndrome 615926)
- CDKN1C (cyclin dependent kinase inhibitor 1C): green, (monoallelic; IMAGe syndrome, MIM# 614732) PMID:22634751 PMID:33076988
- CDON (cell adhesion associated, oncogene regulated): amber, (monoallelic; Holoprosencephaly 11 (614226)) PMID:21802063 PMID:29749693
- CPOX (coproporphyrinogen oxidase): green, (biallelic; harderoporphyria, MONDO:0030048) PMID:40857591 PMID:40481674
- CYP11A1 (cytochrome P450 family 11 subfamily A member 1): green, (biallelic; Adrenal insufficiency, congenital, with 46XY sex reversal, partial or complete, MIM# 613743) PMID:12161514 PMID:16705068
- CYP11B1 (cytochrome P450 family 11 subfamily B member 1): green, (biallelic; Adrenal hyperplasia, congenital, due to 11-beta-hydroxylase deficiency, MIM# 202010) PMID:8768848
- CYP11B2 (cytochrome P450 family 11 subfamily B member 2): green, (biallelic; Hypoaldosteronism, congenital, due to CMO I deficiency (MIM#203400) or due to CMO II deficiency (MIM#610600).) PMID:8439335 PMID:9360501
- CYP17A1 (cytochrome P450 family 17 subfamily A member 1): green, (biallelic; 17-alpha-hydroxylase/17,20-lyase deficiency, MIM# 202110)
- CYP21A2 (cytochrome P450 family 21 subfamily A member 2): green, (biallelic; Adrenal hyperplasia, congenital, due to 21-hydroxylase deficiency, 201910; Hyperandrogenism, nonclassic type, due to 21-hydroxylase deficiency, 201910)
- ESRP2 (epithelial splicing regulatory protein 2): amber, (monoallelic; Cleft palate, MONDO:0016064; Hypopituitarism MONDO:0005152) PMID:29805042
- FOXA2 (forkhead box A2): green, (monoallelic; Hypopituitarism, MONDO:0005152; Hyperinsulinism, MONDO:0002177)
- GFER (growth factor, augmenter of liver regeneration): red, (biallelic; Mitochondrial disease, MONDO:0044970) PMID:26018198
- GLI2 (GLI family zinc finger 2): green, (monoallelic; Culler-Jones syndrome (615849); Holoprosencephaly 9 (610829)) PMID:14581620 PMID:17096318
- GLI3 (GLI family zinc finger 3): green, (monoallelic; Greig cephalopolysyndactyly syndrome (175700); Pallister-Hall syndrome (146510)) PMID:24736735 PMID:15739154
- GPR161 (G protein-coupled receptor 161): red, (biallelic; Pituitary stalk interruption syndrome MONDO:0019828, GPR161-related) PMID:25322266
- HESX1 (HESX homeobox 1): green, (both monoallelic and biallelic; Growth hormone deficiency with pituitary anomalies (182230); Pituitary hormone deficiency, combined, 5 (182230)) PMID:14561704 PMID:26781211
- HID1 (HID1 domain containing): green, (biallelic; Developmental and epileptic encephalopathy 105 with hypopituitarism MIM#619983) PMID:33999436
- HSD17B4 (hydroxysteroid 17-beta dehydrogenase 4): green, (biallelic; d-bifunctional protein deficiency, MONDO:0009855) PMID:40416444 PMID:32904102
- HSD3B2 (hydroxy-delta-5-steroid dehydrogenase, 3 beta- and steroid delta-isomerase 2): green, (biallelic; Adrenal hyperplasia, congenital, due to 3-beta-hydroxysteroid dehydrogenase 2 deficiency, MIM# 201810) PMID:1363812 PMID:18252794
- IARS2 (isoleucyl-tRNA synthetase 2, mitochondrial): amber, (biallelic; cataract-growth hormone deficiency-sensory neuropathy-sensorineural hearing loss-skeletal dysplasia syndrome, MONDO:0014455) PMID:30419932
- KCNQ1 (potassium voltage-gated channel subfamily Q member 1): green, (monoallelic; Hypopituitarism, MONDO:0005152)
- LHX3 (LIM homeobox 3): green, (biallelic; Pituitary hormone deficiency, combined, 3 (221750))
- LHX4 (LIM homeobox 4): green, (monoallelic; Pituitary hormone deficiency, combined, 4 (262700)) PMID:18073311 PMID:18445675
- LIPA (lipase A, lysosomal acid type): green, (biallelic; Cholesteryl ester storage disease, MIM# 278000; Wolman disease, MIM# 278000) PMID:11487567
- MC2R (melanocortin 2 receptor): green, (biallelic; Glucocorticoid deficiency, due to ACTH unresponsiveness, MIM# 202200) PMID:8094489 PMID:8227361
- MCM4 (minichromosome maintenance complex component 4): amber, (biallelic; Immunodeficiency 54 MIM# 609981; Decreased NK cell number and function) PMID:22354167 PMID:22354170
- MRAP (melanocortin 2 receptor accessory protein): green, (biallelic; Glucocorticoid deficiency 2, MIM# 607398) PMID:15654338
- NFKB2 (nuclear factor kappa B subunit 2): green, (monoallelic; Immunodeficiency, common variable, 10 MIM# 615577; Low serum IgG, IgA, IgM) PMID:24140114 PMID:24888602
- NNT (nicotinamide nucleotide transhydrogenase): green, (biallelic; Glucocorticoid deficiency 4, with or without mineralocorticoid deficiency - MIM#614736) PMID:22634753 PMID:23474776
- NR0B1 (nuclear receptor subfamily 0 group B member 1): green, (x-linked; Adrenal hypoplasia, congenital (MIM# 300200); 46XY sex reversal 2, dosage-sensitive, MIM#	300018) PMID:19508677 PMID:26030781
- NR5A1 (nuclear receptor subfamily 5 group A member 1): green, (both monoallelic and biallelic; Adrenocortical insufficiency, (MIM#612964); 46, XX sex reversal 4, (MIM# 617480)) PMID:31513305 PMID:38650427
- OTX2 (orthodenticle homeobox 2): green, (monoallelic; Pituitary hormone deficiency, combined, 6 (613986); Microphthalmia, syndromic 5 (610125)) PMID:19965921 PMID:22715480
- PCSK1 (proprotein convertase subtilisin/kexin type 1): green, (biallelic; Obesity with impaired prohormone processing MIM#600955) PMID:30383237
- PEX1 (peroxisomal biogenesis factor 1): green, (biallelic; Peroxisome biogenesis disorder 1A (Zellweger) MIM#214100)
- POLE (DNA polymerase epsilon, catalytic subunit): green, (biallelic; IMAGE-I syndrome, MONDO:0032684) PMID:30503519
- POMC (proopiomelanocortin): green, (biallelic; Obesity, adrenal insufficiency, and red hair due to POMC deficiency MIM#609734) PMID:33666293
- POR (cytochrome p450 oxidoreductase): green, (biallelic; Antley-Bixler syndrome with genital anomalies and disordered steroidogenesis, MIM#201750; Disordered steroidogenesis due to cytochrome P450 oxidoreductase, MIM#) PMID:27068427
- PROP1 (PROP paired-like homeobox 1): green, (biallelic; Pituitary hormone deficiency, combined, 2 MIM# 262600)
- RAX (retina and anterior neural fold homeobox): amber, (biallelic; Microphthalmia, syndromic 16, MIM#611038)
- RBM28 (RNA binding motif protein 28): amber, (biallelic; ANE syndrome; Alopecia, neurologic defects, and endocrinopathy syndrome (612079)) PMID:20231366 PMID:18439547
- ROBO1 (roundabout guidance receptor 1): green, (both monoallelic and biallelic (but biallelic mutations cause a more severe disease form); Pituitary hormone deficiency, combined or isolated, 8, MIM#	620303) PMID:30692597
- SAMD9 (sterile alpha motif domain containing 9): green, (monoallelic; MIRAGE syndrome	(MIM#617053)) PMID:27182967
- SGPL1 (sphingosine-1-phosphate lyase 1): green, (biallelic; RENI syndrome (MIM#617575)) PMID:33074640
- SHH (sonic hedgehog signaling molecule): amber, (monoallelic; Hypopituitarism, MONDO:0005152; Microphthalmia with coloboma 5 (611638)) PMID:22897141
- SIX3 (SIX homeobox 3): red, (monoallelic; Holoprosencephaly 2 (157170); Non-acquired combined pituitary hormone deficiency MONDO:0018762) PMID:35951005
- SOX3 (SRY-box transcription factor 3): green, (x-linked; Panhypopituitarism, X-linked (312000); Mental retardation, X-linked, with isolated growth hormone deficiency (300123)) PMID:24346842 PMID:15800844
- STAR (steroidogenic acute regulatory protein): green, (biallelic; Lipoid adrenal hyperplasia (MIM#201710)) PMID:7892608 PMID:8634702
- TBC1D32 (TBC1 domain family member 32): green, (biallelic; Syndromic hypopituitarism) PMID:32573025 PMID:32060556
- TBCE (tubulin folding cofactor E): green, (biallelic; hypoparathyroidism-retardation-dysmorphism syndrome, MONDO:0009426) PMID:39086450
- TBX19 (T-box transcription factor 19): green, (biallelic; Adrenocorticotropic hormone deficiency, 201400)
- TEDC1 (tubulin epsilon and delta complex 1): red, (biallelic; Syndromic disease, MONDO:0002254) PMID:39979680 PMID:38252227
- TGIF1 (TGFB induced factor homeobox 1): amber, (monoallelic; Holoprosencephaly 4, MONDO:0007734)
- TXNRD2 (thioredoxin reductase 2): green, (biallelic; Glucocorticoid deficiency 5 (GCCD5), MIM#617825; MONDO:0040502) PMID:24601690 PMID:21247928
- WNT4 (Wnt family member 4): amber, (biallelic; SERKAL syndrome, OMIM #611812) PMID:18179883
- ZRSR2 (zinc finger CCCH-type, RNA binding motif and serine/arginine rich 2): green, (x-linked; Orofaciodigital syndrome XXI, MIM# 301132) PMID:38158857
